Transcription factor: ZNF483 (zinc finger protein 483)
Species: Homo sapiens
Database: ChEA3, ARCHS4 co-expression library
Content: the 300 genes whose expression follows the factor's most closely across public RNA-seq samples

Co-expressed genes (300):
ATRNL1, GRIN2B, TMOD2, UNC80, LRP1B, ANK2, KCNB1, RIMS2, ST8SIA3, SV2B, MCF2L2, MAP2, DGKB, SLC7A14, UNC13C, KCNA2, FUT9, SCN2A, STXBP5L, NALCN, FRRS1L, FAT3, GABRA4, RAB3C, RIMS1,
DLG2, SYNE1, PCLO, EML2, MAGI2, CREG2, SLC1A2, ARHGEF9, PLCB1, PEX5L, SLC4A10, CDKL5, NAPB, LONRF2, CADM2, KCNV1, SAMD12, GRIN2A, SYT16, RAPGEF4, PNMA2, AKAP11, PAK3, SCN8A, FRMPD4,
SUZ12P1, FAM221A, PREPL, CCDC144A, PSD3, INTU, KALRN, KSR2, ZBTB8B, REPS2, MYT1L, CNKSR2, SLC2A13, CSRNP3, CNTN1, WDR17, CACNB4, APH1A, SZRD1, AKT3, FAM228B, UNC13A, SLC8A1, NBEA, CA5A,
ZNF793, APC, U2AF2, ACSL6, CALM1, NEGR1, TULP4, SCAI, ADCY2, ASB3, CCDC122, RGS7BP, DOCK3, GLB1L3, MYO5A, KCNMA1, ZNF66, TRMT9B, NTRK3, GUCY1A2, GRM5, RPAP2, SHC3, CFAP69, GANAB,
KIAA1328, RGPD5, ANKS1B, ZNF891, MOGS, CACNA1A, ERC2, AKAP5, HECW1, WTIP, AKAP6, ZNF365, FGF13, ASPA, AP4S1, PGBD4, TMEM212, MAPK10, ADAM22, FRK, PPP1R9A, SPATA6L, ZNF713, SHISA9, HDGF,
HTN1, KIAA1549L, ALG14, ISY1-RAB43, SVOP, ACOT11, SLC24A2, ACBD7, PCDHB1, HCN1, ADAMTSL3, MPV17L, WDR1, PCDH9, RAPGEF5, OLA1P3, TRIM72, WDPCP, AK5, DNAJC6, DIRAS2, KCTD16, ATP9B, ZNF850, MAP1A,
ZNF382, GSTO2, RPL29, TIGD1, LRRC59, BAG6, RAB35, BTBD8, ZNF774, NPFFR1, TSPYL1, RAB1B, P4HB, TRAF7, RASGRF2, FAM135B, GPR158, DLGAP1, MGAT4C, TRIM2, UPF1, TCF23, ZNF519, RPS6KA5, KIR3DX1,
GABRB3, INPPL1, XKR4, FAXC, SDF4, PCDHA4, ATP8A1, HNRNPA1P54, FLII, PRKCSH, SCG3, MIPOL1, TTC7B, AKT1, TTLL7, ADGRB3, HCAR1, NELFB, CCDC125, SEC61A1, ZNF320, MARVELD2, CAPNS1, MORN3, CCDC30,
FSIP2, ABCA9, CTDNEP1, TSLIG3C, ZBTB20, KIF6, CSMD3, NANOG, LASP1, HNRNPUL1, CYP46A1, GNB2, EFCAB6, GXYLT1P3, PKD1L2, CLASP2, EPHA6, YKT6, SLC4A8, ZNF37BP, ANK3, CFL1, ICA1L, CLVS2, ODF2L,
ZDHHC15, ADAM32, CLN5, OR7D2, PALS2, EYS, ARFGEF3, NUCB1, CACNA1D, KIF1B, SLITRK5, TNRC6B, ASTN2, CDR1, CCDC169, RAB5C, MGAT4B, ZNF562, TLCD2, AGO3, DNAL1, EXOSC6, RGPD6, PPP6R1, DGKI,
TMED9, INO80C, MYH9, MAS1, ATP9A, SGSM1, TRIM73, CTNNA2, DNM3, ZNF506, ATP8A2, RYR2, ANO3, GNAL, NOS1, MBD5, CACNA1E, CHMP4B, GALR1, PREX2, FBXO15, ARHGDIA, RALY, TPD52L2, TMEM266,
LCLAT1, SCG5, TMEM259, PRPF19, CYSLTR1, RNFT2, HYKK, TMC2, NRXN1, ZNF674, GTF2IRD2, ZNF70, SLC25A16, ZNF8, AKR1B15, PDE11A, PIAS2, CPE, ZBTB8A, PJA2, RPL8, CFAP54, PPP5D1P, ZNF556, SEPTIN9
